# inositol monophosphate 1-phosphatase activity

Organism: Gallus gallus
Source: Gene Ontology annotations
Aspect: molecular function
Evidence codes: IBA biological aspect of ancestor; IEA electronic annotation

Catalysis of the reaction: 1D-myo-inositol 1-phosphate + H2O = myo-inositol + phosphate.

Genes annotated directly (1):
- IMPA2 (inositol monophosphatase 2): enables, IBA; IEA

Identifier: GO:0008934
Parent terms: is a inositol monophosphate phosphatase activity
